Pou2f2 (POU domain, class 2, transcription factor 2)
Mus musculus, TransmiR v3, ChIP-seq

Level 1: binding at a predicted promoter (75):
- mmu-mir-8111
- mmu-mir-19a
- mmu-mir-27b
- mmu-mir-12201
- mmu-mir-17
- mmu-mir-9-2
- mmu-mir-7653
- mmu-mir-7085
- mmu-mir-155
- mmu-mir-702
- mmu-mir-484
- mmu-mir-12193
- mmu-mir-12197
- mmu-mir-339
- mmu-mir-3086
- mmu-mir-1191a
- mmu-mir-1932
- mmu-mir-24-1
- mmu-mir-1945
- mmu-mir-3083b
- mmu-mir-92a-1
- mmu-mir-1981
- mmu-mir-6236
- mmu-mir-6973a
- mmu-mir-7073
- mmu-mir-12202
- mmu-mir-6940
- mmu-mir-7119
- mmu-mir-7220
- mmu-mir-6977
- mmu-mir-8120
- mmu-mir-1970c
- mmu-mir-6769b
- mmu-mir-1956
- mmu-mir-688
- mmu-mir-3098
- mmu-mir-5113
- mmu-mir-1927
- mmu-mir-7012
- mmu-mir-23b
- mmu-mir-681
- mmu-mir-7060
- mmu-mir-12185
- mmu-mir-7004
- mmu-mir-6409
- mmu-mir-7673
- mmu-mir-7091
- mmu-mir-128-1
- mmu-mir-138-2
- mmu-mir-1893
- mmu-mir-8100
- mmu-mir-7039
- mmu-mir-1946b
- mmu-mir-18a
- mmu-mir-5627
- mmu-mir-7655
- mmu-mir-5620
- mmu-mir-6982
- mmu-mir-6957
- mmu-mir-3473e
- mmu-mir-1942
- mmu-mir-142b
- mmu-mir-5615-1
- mmu-mir-12186
- mmu-mir-19b-1
- mmu-mir-3058
- mmu-mir-101c
- mmu-mir-20a
- mmu-mir-5119
- mmu-mir-6927
- mmu-mir-12180
- mmu-mir-3057
- mmu-mir-7687
- mmu-mir-6928
- mmu-mir-7681

Level 2: binding at a promoter supported by high-throughput data (191):
mmu-let-7f-2, mmu-let-7g, mmu-mir-1190, mmu-mir-1192, mmu-mir-1198, mmu-mir-1249, mmu-mir-146a, mmu-mir-148a, mmu-mir-148b, mmu-mir-15b, mmu-mir-16-2, mmu-mir-1839, mmu-mir-1843b, mmu-mir-188, mmu-mir-1894, mmu-mir-1929, mmu-mir-1934, mmu-mir-1938, mmu-mir-1950, mmu-mir-1951, mmu-mir-1964, mmu-mir-1982, mmu-mir-207, mmu-mir-210, mmu-mir-219b,
mmu-mir-21a, mmu-mir-22, mmu-mir-26a-2, mmu-mir-26b, mmu-mir-301a, mmu-mir-3060, mmu-mir-3061, mmu-mir-3064, mmu-mir-3069, mmu-mir-3077, mmu-mir-3082, mmu-mir-3084-1, mmu-mir-3084-2, mmu-mir-3091, mmu-mir-3094, mmu-mir-3097, mmu-mir-30c-1, mmu-mir-30d, mmu-mir-30e, mmu-mir-3101, mmu-mir-3108, mmu-mir-3112, mmu-mir-3113, mmu-mir-32, mmu-mir-33,
mmu-mir-343, mmu-mir-3535, mmu-mir-3572, mmu-mir-362, mmu-mir-466q, mmu-mir-491, mmu-mir-500, mmu-mir-501, mmu-mir-5100, mmu-mir-5107, mmu-mir-5114, mmu-mir-5116, mmu-mir-5121, mmu-mir-5123, mmu-mir-5125, mmu-mir-5130, mmu-mir-5131, mmu-mir-5133, mmu-mir-532, mmu-mir-546, mmu-mir-5616, mmu-mir-5618, mmu-mir-5619, mmu-mir-5622, mmu-mir-6359,
mmu-mir-6418, mmu-mir-6541, mmu-mir-664, mmu-mir-678, mmu-mir-6897, mmu-mir-6900, mmu-mir-6904, mmu-mir-6908, mmu-mir-6910, mmu-mir-6911, mmu-mir-6912, mmu-mir-6913, mmu-mir-6916, mmu-mir-6921, mmu-mir-6922, mmu-mir-6929, mmu-mir-693, mmu-mir-6930, mmu-mir-6931, mmu-mir-6932, mmu-mir-6941, mmu-mir-6946, mmu-mir-6948, mmu-mir-6951, mmu-mir-6952,
mmu-mir-6954, mmu-mir-6955, mmu-mir-6956, mmu-mir-6966, mmu-mir-6967-1, mmu-mir-6967-2, mmu-mir-6968, mmu-mir-6970, mmu-mir-6971, mmu-mir-6975, mmu-mir-6976, mmu-mir-6979, mmu-mir-6986, mmu-mir-6987, mmu-mir-6990, mmu-mir-6992, mmu-mir-6994, mmu-mir-6996, mmu-mir-700, mmu-mir-7001, mmu-mir-7003, mmu-mir-7008, mmu-mir-7009, mmu-mir-7013, mmu-mir-7016,
mmu-mir-7017, mmu-mir-7021, mmu-mir-7024, mmu-mir-7026, mmu-mir-7027, mmu-mir-7030, mmu-mir-7031, mmu-mir-7032, mmu-mir-7036b, mmu-mir-7037, mmu-mir-704, mmu-mir-7042, mmu-mir-7043, mmu-mir-7045, mmu-mir-7048, mmu-mir-7049, mmu-mir-705, mmu-mir-7051, mmu-mir-7052, mmu-mir-7053, mmu-mir-7054, mmu-mir-706, mmu-mir-7064, mmu-mir-7065, mmu-mir-7067,
mmu-mir-7068, mmu-mir-707, mmu-mir-7075, mmu-mir-7081, mmu-mir-7082, mmu-mir-7083, mmu-mir-7084, mmu-mir-7089, mmu-mir-709, mmu-mir-7090, mmu-mir-7115, mmu-mir-7116, mmu-mir-719, mmu-mir-7225, mmu-mir-7237, mmu-mir-7238, mmu-mir-744, mmu-mir-761, mmu-mir-7647, mmu-mir-7648, mmu-mir-7649, mmu-mir-7651, mmu-mir-7652, mmu-mir-7658, mmu-mir-7663,
mmu-mir-7669, mmu-mir-7670, mmu-mir-7674, mmu-mir-7675, mmu-mir-7677, mmu-mir-7682, mmu-mir-7a-1, mmu-mir-8094, mmu-mir-8098, mmu-mir-8101, mmu-mir-8102, mmu-mir-8106, mmu-mir-8112, mmu-mir-8118, mmu-mir-877, mmu-mir-98
